# postnatal growth retardation

Organism: Rattus norvegicus
Source: Rat Genome Database, Mammalian Phenotype annotations

slow or limited development after birth

Genes whose perturbation gives this phenotype (7):
- Ccdc39 (coiled-coil domain 39 molecular ruler complex subunit): PMID:31771992
- Cftr (CF transmembrane conductance regulator): PMID:31942562
- Csf1r (colony stimulating factor 1 receptor): PMID:33450391
- Galt (galactose-1-phosphate uridylyltransferase): PMID:37776278; PMID:31845342
- Gnal (G protein subunit alpha L): PMID:31678405
- L1cam (L1 cell adhesion molecule): PMID:30738385
- Prkg2 (protein kinase cGMP-dependent 2): PMID:19149413; PMID:15466490

Further genes annotated to more specific terms (5):
- Abcc8 (ATP binding cassette subfamily C member 8)
- Adgrl3 (adhesion G protein-coupled receptor L3)
- Lamp2 (lysosome associated membrane protein 2)
- Ugt1a1 (UDP glucuronosyltransferase family 1 member A1)
- Dmd (dystrophin)

Identifier: MP:0001732
Synonyms: decreased growth rate; reduced growth rate; retarded growth after birth; stunted growth
Parent terms: is a abnormal postnatal growth
Child terms with annotated genes: slow postnatal weight gain (5)
